Organism: Homo sapiens
Source: miEAA, miRBase Seed family mature

microRNAs (1):
- hsa-miR-4750-5p

microRNA set: UCGGGCG
